Organism: Homo sapiens
Source: ChEA3 tissue library, heart
Content: genes co-expressed with the factor in samples of this tissue

Co-expressed genes (300):
SLC9B2, TMEM232, SLC25A18P1, TPTE, MUC4, ATXN3L, BEND4, TNPO1P1, AMD1P4, CDK20, AL354828.1, RABL2A, VNN3P, SLC67A2, RP5-1000K24.2, DYNC1LI1, ARMC10, RP9P, MOB4, PBLD, ZNF620, ARFRP1, HERC2P4, IGSF9, IGHG1,
GINS4, HPN, CYTIP, ZNF738, CLN3, TEX9, RILPL2, PARP2, KLHL8, TFCP2, TSLIG3C, FYRD1, MTERF4, SLC38A6, CLCC1, TUFT1, TMEM231, AFAP1L2, C2CD5, CDK10, TMUB2, BUD23, SPG21, SNAPC1, RAP1B,
MTMR3, RAF1, ZNF875, TLR5, ATG10, STK11, RAB3IP, MRPS7, ZNF24, PIGL, CLDN11, SUPT16H, ASNS, RPS3A, AKNA, ARPC5, PLEK, HBB, SNRNP70, RBM38, NFX1, CTC1, SORL1, KPNA5, VEGFA,
SMG1, PABPC1, HNRNPUL2-BSCL2, SLMAP, SOD2, FCGR2A, RPLP0P2, SLC2A1, NES, BICC1, NEDD4, AB019438.66, ABC12-47043100G14.2, ABC8-43014700C16.1, ABC9-43961700F1.1, ABHD17AP7, AC004386.3, AC005040.3, AC005042.1, AC005176.3, AC005626.3, AC005794.1, AC006070.12, AC006133.3, AC006335.10,
AC006445.1, AC006499.9, AC007064.29, AC007136.1, AC007322.3, AC007322.5, AC007967.2, AC008622.1, AC008641.1, AC008746.10, AC008984.5, AC008984.6, AC009121.1, AC009237.13, LINC03052, AC009237.6, AC009480.4, AC009491.1, AC009518.3, AC009892.2, AC009969.1, AC010086.5, AC010141.1, AC010141.6, AC010141.8,
AC010154.2, AC010518.2, AC010518.3, AC011380.1, AC012363.1, AC015818.6, AC016734.1, AC018902.1, AC019185.3, AC022210.1, AC023274.4, AC026449.1, AC037482.2, AC055866.1, AC063956.1, AC063956.2, AC069499.1, AC073130.2, AC078974.2, AC079150.2, AC083939.1, AC087651.1, AC090955.5, AC091304.1, AC092580.2,
AC092628.3, AC096649.1, AC097463.1, AC097463.2, AC098784.1, AC103563.5, AC104581.1, AC105009.1, AC106883.1, AC107399.1, AC113618.2, AC114755.2, AC114973.1, AC133104.2, AC134915.1, AC135999.2, AC136352.1, AC136616.3, AC137675.1, AC151960.1, ADAM20P2, ADAM20P3, AE000660.21, AF196972.10, AF213884.1,
AGPAT5P1, AL031601.4, AL049872.1, AL135842.1, AL138751.1, AL158839.1, AL162426.1, AL356135.1, AP000350.7, AP000350.8, AP000362.1, AP000457.2, AP000648.3, AP000705.6, AP000859.4, AP000860.2, AP000949.1, AP001506.1, AP001888.1, AP006288.1, ARAFP2, ARL2BPP10, ATP5F1EP1, AZU1P1, B4GALNT2P1,
BECN1P2, BMP6P1, BPY2, BPY2B, BPY2C, BRK1P2, BTBD7P2, BTG4P1, C2orf69P3, C2orf69P4, CCND3P2, CDY11P, CDY12P, CDY13P, CDY15P, CDY17P, CDY1B, CDY20P, CDY2B, CDY8P, CEND1P1, CFTRP2, CH17-184J24.2, CH17-184J24.3, CH17-184J24.4,
CH17-184J24.5, CH17-220P3.1, CH17-220P3.2, CH17-220P3.3, CH17-223I5.10, CH17-223I5.7, CH17-60O17.4, CH17-60O17.6, CH507-42P11.1, CHEK2P3, CHEK2P5, CIR1P3, CLUHP1, CLUHP11, COL11A2P1, COTL1P2, COX6B1P7, CR759815.1, CR847794.1, CRIP1P1, CRYGGP, CST12P, CT45A8, CT45A9, CT476828.1,
CT476828.10, CT476828.11, CT476828.12, CT476828.13, CT476828.14, CT476828.15, CT476828.16, CT476828.17, CT476828.18, CT476828.19, CT476828.2, CT476828.22, CT476828.23, CT476828.24, CT476828.25, CT476828.3, CT476828.4, CT476828.6, CT476828.7, CT476828.8, CT476828.9, CT47A1, CTB-147N14.7, CTB-23I7.2, CTB-60E11.12,
CTB-83J4.3, CTC-258N23.3, CTC-281M20.3, CTC-360J11.6, CTC-360J11.7, CTD-2020P22.1, CTD-2031P19.4, CTD-2054H24.1, CTD-2057J6.1, CTD-2132H18.5, CTD-2194M22.1, CTD-2230M5.1, CTD-2267G17.2, CTD-2272G21.3, CTD-2345H1.1, CTD-2356P16.6, CTD-2526A2.6, CTD-2526L21.2, CTD-2564P9.3, CTD-2579N5.4, CTD-3051L14.14, CTD-3073N11.7, CTD-3216D2.4, CU104787.1, CXorf51B

Transcription factor: ZNF575 (zinc finger protein 575)
